phospholipase C-activating G protein-coupled receptor signaling pathway
Dictyostelium discoideum, Gene Ontology annotations

A G protein-coupled receptor signaling pathway in which the signal is transmitted via the activation of phospholipase C (PLC) and a subsequent increase in the intracellular concentration of inositol trisphosphate (IP3) and diacylglycerol (DAG). IP3 regulates the opening of calcium channels in intracellular calcium store, leading to the release of calcium into the cytosol. Calcium and DAG activate protein kinase C (PKC), which in turn activates downstream effectors.

Identifier: GO:0007200
Synonyms: G protein signaling, coupled to IP3 second messenger (phospholipase C activating); G protein signalling, coupled to IP3 second messenger (phospholipase C activating); G-protein coupled receptor signaling pathway coupled to IP3 second messenger; G-protein signaling, coupled to IP3 second messenger (phospholipase C activating); G-protein signalling, coupled to IP3 second messenger (phospholipase C activating); phospholipase C-activating G-protein coupled receptor signaling pathway
Parent terms: is a G protein-coupled receptor signaling pathway
Aspect: biological process
Evidence codes: IEA electronic annotation

Genes annotated directly (1):
- dgkA (diacylglycerol kinase): involved in, IEA
